Set: learning
Species: Homo sapiens
Database: Harmonizome dataset GO Biological Process Annotations 2023
Description: Any process in an organism in which a relatively long-lasting adaptive behavioral change occurs as the result of experience. (Gene Ontology, GO_0007612)
Link: http://amigo.geneontology.org/amigo/term/GO_0007612
Set type: biological process
Association: gene-biological process associations from curated gene annotations
Measurement: association by literature curation

Genes (44):
- APP (amyloid beta precursor protein)
- ATAD1 (ATPase family AAA domain containing 1)
- ATXN1 (ataxin 1)
- ATXN1L (ataxin 1 like)
- BRSK1 (BR serine/threonine kinase 1)
- CHRNB2 (cholinergic receptor nicotinic beta 2 subunit)
- CIC (capicua transcriptional repressor)
- CLDN5 (claudin 5)
- CLN3 (CLN3 lysosomal/endosomal transmembrane protein, battenin)
- CNTNAP2 (contactin associated protein 2)
- DLG4 (discs large MAGUK scaffold protein 4)
- DRD2 (dopamine receptor D2)
- DRD3 (dopamine receptor D3)
- EIF2AK4 (eukaryotic translation initiation factor 2 alpha kinase 4)
- EPHB2 (EPH receptor B2)
- FGF13 (fibroblast growth factor 13)
- FYN (FYN proto-oncogene, Src family tyrosine kinase)
- GPR88 (G protein-coupled receptor 88)
- INSR (insulin receptor)
- LGMN (legumain)
- MAP1A (microtubule associated protein 1A)
- MAPK8IP2 (mitogen-activated protein kinase 8 interacting protein 2)
- NLGN3 (neuroligin 3)
- NLGN4X (neuroligin 4 X-linked)
- NLGN4Y (neuroligin 4 Y-linked)
- NPAS4 (neuronal PAS domain protein 4)
- NRXN1 (neurexin 1)
- NRXN3 (neurexin 3)
- NTRK2 (neurotrophic receptor tyrosine kinase 2)
- PPP3CB (protein phosphatase 3 catalytic subunit beta)
- PTN (pleiotrophin)
- RGS14 (regulator of G protein signaling 14)
- SHANK1 (SH3 and multiple ankyrin repeat domains 1)
- SHANK2 (SH3 and multiple ankyrin repeat domains 2)
- SHANK3 (SH3 and multiple ankyrin repeat domains 3)
- SLC6A1 (solute carrier family 6 member 1)
- SLC8A2 (solute carrier family 8 member A2)
- SLC8A3 (solute carrier family 8 member A3)
- STRA6 (signaling receptor and transporter of retinol STRA6)
- SYNJ1 (synaptojanin 1)
- SYT11 (synaptotagmin 11)
- TH (tyrosine hydroxylase)
- TLR2 (toll like receptor 2)
- YTHDF1 (YTH N6-methyladenosine RNA binding protein F1)
